Gene list: PMC4073101 F3
Species: Homo sapiens
Database: Enrichr library PFOCR Pathways 2023
Study: PMC4073101
Set type: genes read from a pathway figure of a published paper
Resource: https://pfocr.wikipathways.org/

Genes (13):
- AURKA (aurora kinase A)
- EGFR (epidermal growth factor receptor)
- HGF (hepatocyte growth factor)
- LDHA (lactate dehydrogenase A)
- MET (MET proto-oncogene, receptor tyrosine kinase)
- MMP2 (matrix metallopeptidase 2)
- MTOR (mechanistic target of rapamycin kinase)
- NEDD9 (neural precursor cell expressed, developmentally down-regulated 9)
- ROR2 (ROR family WNT receptor 2)
- SRC (SRC proto-oncogene, non-receptor tyrosine kinase)
- STAT3 (signal transducer and activator of transcription 3)
- TGFA (transforming growth factor alpha)
- VHL (von Hippel-Lindau tumor suppressor)
